# TLX3 (T cell leukemia homeobox 3)

Organism: Homo sapiens
Source: LncTarD

Positively regulated targets (1):
- MIR99AHG (mir-99a-let-7c cluster host gene): T-cell acute lymphocytic leukemia, interact with protein, tumorigenesis(+); PMID 29296717
